# lin-14 (Protein lin-14) (part 1 of 3)

Organism: Caenorhabditis elegans
Source: TF2DNA, genes with a predicted binding site upstream

Predicted targets (8093):
21ur-10032, 21ur-12313, 21ur-12634, 21ur-14258, 21ur-14437, 21ur-14777, 21ur-15319, 21ur-15364, 21ur-15455, 21ur-181, 21ur-9334, aagr-3, aagr-4, aaim-1, aak-2, aakg-1, aars-1, aass-1, aat-2, aat-4, aat-7, abce-1, abch-1, abf-1, abf-2,
abf-3, abhd-3.2, abhd-5.1, abhd-5.2, abt-1, abt-6, abtm-1, abts-1, abts-2, abts-3, abu-1, abu-15, abu-3, abu-4, abu-5, abu-7, abu-9, AC8.11, AC8.12, AC8.4, AC8.7, acbp-7, acc-2, acc-3, acd-1,
acd-4, acdh-12, acdh-13, acdh-6, acdh-7, acds-10, acin-1, acl-14, acl-2, acl-3, acl-5, acl-6, acl-8, acly-1, acox-1.5, acox-1.6, acp-6, acp-7, acr-11, acr-14, acr-15, acr-17, acr-19, acr-24, acr-25,
acr-3, acr-9, acs-1, acs-10, acs-11, acs-15, acs-18, acs-2, acs-20, acs-22, acs-25, acs-6, acs-7, act-1, act-2, act-3, act-5, acy-1, acy-3, ada-2, adal-1, adbp-1, add-2, adh-5, adk-1,
adpr-1, adsl-1, adss-1, adt-2, aex-3, aex-5, aexr-1, afd-1, aff-1, agef-1, agl-1, ags-3, AH6.17, AH9.4, AH9.6, ahr-1, ahsa-1, ain-1, aipl-1, ajm-1, aka-1, akap-1, akap-17A, akir-1, alfa-1,
alg-2, algn-12, algn-8, algn-9, alh-10, alh-3, alh-5, alh-9, ama-1, amn-1, amph-1, amt-1, amt-2, amt-3, amx-2, angl-1, ani-1, anmt-1, anoh-2, ant-1.1, ant-1.2, ant-1.4, apb-3, apc-1, apc-10,
apc-11, apc-2, ape-1, aph-1, apl-1, apm-3, app-1, appg-1, appg-2, apr-1, aps-2, aps-3, apt-9, aptf-2, apy-1, aqp-1, aqp-10, aqp-3, aqp-6, arch-1, arg-1, ari-1.1, ari-1.2, ari-2, ark-1,
arl-6, arp-1, arp-11, arrd-11, arrd-15, arrd-16, arrd-18, arrd-19, arrd-2, arrd-20, arrd-21, arrd-24, arrd-25, arrd-27, arrd-3, arrd-5, arrd-6, arrd-7, arx-2, arx-3, asah-1, asah-2, asd-1, asic-1, asic-2,
asm-1, asns-2, asp-14, asp-18, asp-3, asp-4, asp-8, asp-9, aspm-1, asps-1, atad-3, atf-2, atf-7, atg-16.1, atg-16.2, atg-3, atg-7, ath-1, atln-2, atn-1, atp-4, atrn-1, ave-1, avr-15, axl-1,
B0001.2, B0001.4, B0001.8, B0024.11, B0024.15, B0024.18, B0034.1, B0034.4, B0034.5, B0035.13, B0035.18, B0035.3, B0198.2, B0205.1, B0205.14, B0207.2, B0207.5, B0212.3, B0222.11, B0228.1, B0228.6, B0228.7, B0228.9, B0238.15, B0244.10,
B0244.11, B0244.6, B0244.7, B0244.9, B0250.18, B0252.1, B0252.3, B0252.5, B0261.6, B0261.8, B0272.4, B0273.1, B0273.115, B0280.11, B0280.17, B0281.1, B0281.4, B0281.5, B0281.6, B0284.3, B0285.3, B0294.1, B0294.3, B0302.5, B0303.16,
B0303.4, B0304.2, B0304.4, B0310.1, B0310.2, B0361.11, B0361.3, B0379.1, B0379.7, B0391.14, B0391.3, B0393.4, B0393.5, B0393.7, B0395.3, B0403.3, B0403.6, B0410.3, B0432.6, B0432.8, B0454.5, B0457.6, B0491.6, B0495.9, B0507.1,
B0507.3, B0507.6, B0507.8, B0511.11, B0511.17, B0511.2, B0513.6, B0546.3, B0546.4, B0554.2, B0554.7, B0563.10, B0563.18, B0563.6, B0563.9, B0564.6, B0564.9, bag-1, bah-2, BAH-4, bath-10, bath-23, bath-24, bath-28, bath-3,
bath-33, bath-36, bath-39, bath-40, bath-42, bath-5, bath-7, bath-9, bbs-1, bbs-2, bca-1, bca-2, bcf-1, bcmo-1, bed-3, best-1, best-11, best-12, best-15, best-20, best-21, best-23, best-4, best-5, best-8,
bet-1, bgal-1, bgnt-1.1, bgnt-1.2, bgnt-1.3, bgnt-1.4, bgnt-1.5, bgnt-1.7, bgnt-1.8, bigr-1, bir-2, bli-3, bli-4, blos-1, blos-8, bltp-3B, bmk-1, bmy-1, bnc-1, brap-2, brc-1, bre-1, bre-3, bre-4, brf-1,
brp-1, btb-10, btb-11, btb-14, btb-17, btb-18, btb-21, btb-6, btb-8, btbd-10, btbz-2, bud-13, bus-4, bus-5, bus-6, byn-1, C01A2.1, C01A2.4, C01A2.6, C01B10.11, C01B10.3, C01B10.9, C01B4.8, C01B9.1, C01C4.2,
C01G10.17, C01G10.18, C01G10.7, C01G5.3, C01H6.4, C02B4.3, C02B8.3, C02B8.7, C02D5.2, C02E7.8, C02F12.5, C02F12.8, C02F4.4, C02F5.10, C02F5.13, C02F5.2, C02F5.3, C02F5.5, C02G6.1, C02G6.3, C03A7.12, C03A7.13, C03B1.1, C03B1.13, C03B1.2,
C03B1.3, C03C10.5, C03C11.1, C03D6.1, C03E10.1, C03F11.2, C03H5.6, C04A11.1, C04A11.2, C04A11.5, C04B4.1, C04B4.2, C04B4.6, C04C3.14, C04C3.7, C04E12.10, C04E12.2, C04E6.7, C04E6.8, C04E7.5, C04F1.1, C04F12.12, C04F12.6, C04F12.7, C04F12.8,
C04F5.8, C04F6.7, C04G2.10, C04G6.13, C04G6.2, C04H4.1, C04H5.1, C04H5.7, C05A2.4, C05A9.2, C05B5.1, C05B5.11, C05B5.12, C05B5.17, C05B5.4, C05C10.5, C05C10.8, C05C12.1, C05C12.6, C05C8.7, C05D11.13, C05D11.5, C05D12.4, C05D12.5, C05D2.8,
C05D9.3, C05D9.9, C05E11.7, C05E4.12, C05E4.7, C05G5.5, C06A1.6, C06A1.7, C06A12.3, C06A5.2, C06B3.6, C06B3.7, C06B8.11, C06B8.7, C06C3.12, C06C3.7, C06C6.8, C06C6.9, C06E1.7, C06E2.2, C06E4.1, C06E8.5, C06G1.5, C06H2.7, C06H5.11,
C06H5.12, C06H5.13, C06H5.14, C07A4.3, C07A9.10, C07A9.13, C07B5.6, C07B5.8, C07D10.1, C07D10.5, C07D10.6, C07E3.4, C07E3.8, C07F11.2, C07G1.7, C07G3.8, C07H6.2, C08A9.10, C08A9.3, C08B6.10, C08B6.14, C08D8.1, C08E3.14, C08E8.5, C08E8.6,
C08F1.10, C08F11.1, C08F11.10, C08F11.12, C08F11.17, C08F11.7, C08F8.3, C08F8.9, C08H9.15, C08H9.16, C09B7.2, C09B8.4, C09B8.8, C09D4.2, C09D4.3, C09D4.9, C09E7.10, C09E7.5, C09E7.8, C09F5.3, C09G1.2, C09G1.3, C09G12.17, C09G12.5, C09G9.1,
C09H10.5, C09H5.1, C09H5.7, C10A4.1, C10A4.10, C10A4.13, C10A4.2, C10A4.3, C10A4.4, C10A4.7, C10A4.9, C10C5.3, C10C5.4, C10C5.5, C10C6.3, C10C6.7, C10E2.5, C10G11.1, C10G8.2, C11D2.4, C11D2.7, C11E4.6, C11G10.2, C11G6.2, C11H1.5,
C11H1.7, C11H1.8, C11H1.9, C12D8.13, C13A2.11, C13A2.12, C13A2.3, C13A2.4, C13A2.7, C13A2.9, C13B9.2, C13C4.7, C13C4.8, C13F10.6, C13F10.7, C13G3.1, C14A11.9, C14A4.13, C14A4.8, C14A6.7, C14B1.3, C14B4.2, C14B9.3, C14C10.1, C14C10.2,
C14C11.2, C14C6.12, C14C6.2, C14C6.7, C14E2.11, C14E2.4, C14E2.5, C14E2.6, C14E2.7, C14F11.7, C14H10.2, C15A11.4, C15B12.2, C15B12.9, C15C8.5, C15C8.6, C15C8.7, C15F1.1, C15F1.2, C15F1.5, C15F1.8, C15H11.11, C15H11.13, C15H9.11, C15H9.4,
C16A11.3, C16A11.7, C16A3.2, C16A3.6, C16C10.13, C16C10.4, C16C2.4, C16C4.1, C16C4.17, C16C8.16, C16C8.21, C16C8.22, C16C8.5, C16C8.8, C16D6.1, C16D6.3, C16D9.4, C16E9.1, C16E9.2, C17A2.4, C17B7.10, C17B7.3, C17B7.4, C17B7.9, C17C3.5,
C17C3.9, C17D12.9, C17E4.1, C17E4.10, C17E4.11, C17E4.19, C17E7.12, C17E7.13, C17E7.9, C17G10.6, C17G10.7, C17H1.2, C17H11.2, C17H11.5, C17H11.6, C17H12.10, C17H12.12, C17H12.3, C18A11.4, C18A3.10, C18A3.11, C18A3.3, C18B10.6, C18B12.4, C18C4.7,
C18D11.10, C18D11.3, C18D11.9, C18D4.3, C18D4.8, C18E3.3, C18E9.9, C18G1.8, C18H2.2, C18H2.3, C18H2.4, C18H2.5, C18H7.4, C18H9.1, C23F12.3, C23F12.4, C23G10.1, C23G10.10, C23G10.11, C23H3.2, C23H3.5, C23H4.8, C23H5.12, C23H5.8, C24A11.1,
C24A11.5, C24A11.6, C24A3.2, C24A3.4, C24A3.9, C24A8.5, C24B5.4, C24B9.3, C24D10.2, C24D10.4, C24D10.6, C24F3.2, C24H11.1, C24H11.2, C24H12.10, C24H12.12, C24H12.8, C25A1.1, C25A11.10, C25A11.2, C25A6.1, C25A8.5, C25D7.5, C25E10.12, C25E10.13,
C25E10.16, C25E10.5, C25F6.8, C25F9.10, C25F9.12, C25F9.15, C25F9.4, C25F9.5, C25F9.8, C25G4.7, C25G4.8, C25G6.3, C25H3.16, C25H3.3, C25H3.8, C26B2.5, C26B9.7, C26D10.3, C26D10.7, C26E6.12, C26G2.2, C26H9A.3, C27A7.3, C27A7.5, C27A7.9,
C27B7.2, C27B7.7, C27B7.9, C27C12.1, C27C12.4, C27D8.4, C27F2.7, C27F2.9, C27H5.6, C27H6.8, C28A5.2, C28A5.6, C28C12.12, C28D4.4, C28D4.5, C28D4.7, C28G1.10, C28H8.2, C28H8.8, C29A12.1, C29A12.6, C29E4.15, C29F3.3, C29F3.7, C29F5.1,
C29F7.1, C29F7.10, C29F9.5, C29F9.8, C29F9.9, C29G2.1, C30A5.16, C30B5.2, C30E1.2, C30E1.3, C30E1.4, C30E1.7, C30F12.3, C30F12.4, C30F12.5, C30F2.2, C30G12.1, C30G12.6, C30G4.2, C30G4.4, C30H6.12, C30H6.5, C31A11.13, C31B8.9, C31C9.6,
C31G12.4, C31H1.1, C31H1.2, C31H1.5, C31H1.7, C31H5.1, C31H5.4, C31H5.5, C31H5.7, C32B5.7, C32D5.10, C32D5.11, C32D5.12, C32D5.14, C32D5.8, C32E12.4, C32E8.4, C32E8.9, C32F10.8, C32H11.3, C33A11.2, C33A12.4, C33C12.12, C33D3.3, C33E10.10,
C33E10.5, C33E10.8, C33F10.12, C33G3.6, C33G8.2, C33H5.13, C34B2.11, C34B2.3, C34B2.4, C34B2.9, C34B4.2, C34B4.3, C34C12.7, C34C12.8, C34C12.9, C34C6.10, C34C6.9, C34D10.1, C34E11.4, C34E7.3, C34F11.1, C34F11.8, C34F6.11, C34F6.5, C34F6.7,
C34F6.9, C34H4.2, C34H4.5, C35A11.2, C35A11.4, C35A5.11, C35B1.4, C35C5.10, C35C5.9, C35D10.1, C35D10.10, C35D10.12, C35D10.5, C35D10.7, C35D6.3, C35E7.2, C35E7.7, C36A4.4, C36B1.11, C36B1.13, C36B1.6, C36B1.9, C36B7.3, C36B7.4, C36B7.8,
C36C5.14, C36C9.4, C36C9.6, C36E6.8, C36E8.4, C36E8.6, C36F7.5, C37A5.3, C37C3.1, C37C3.11, C37C3.12, C37H5.13, C38C6.3, C38C6.5, C38D4.7, C38D9.13, C38D9.8, C38H2.3, C39B10.1, C39B10.5, C39B10.7, C39D10.11, C39D10.7, C39E6.2, C39E9.12,
C40A11.2, C40A11.3, C40A11.4, C40A11.8, C40C9.3, C40H1.7, C41A3.2, C41D11.10, C41D11.3, C41D11.9, C41G6.16, C41G7.7, C41H7.2, C41H7.9, C42C1.8, C42C1.9, C42D4.13, C42D4.18, C42D8.1, C42D8.9, C43D7.7, C43D7.8, C43E11.9, C43F9.4, C43F9.5,
C43H6.6, C44B11.1, C44B12.3, C44B12.6, C44B12.9, C44B7.5, C44B9.3, C44C1.1, C44C10.15, C44C10.9, C44C11.6, C44E12.1, C44E4.5, C44H9.5, C45B11.2, C45B11.5, C45B11.6, C45B2.3, C45B2.6, C45G9.14, C45G9.6, C45G9.8, C45H4.14, C45H4.18, C46A5.1,
C46A5.6, C46C11.3, C46C2.3, C46C2.5, C46C2.6, C46E10.2, C46E10.9, C46F11.5, C46G7.5, C46H11.1, C46H11.6, C46H11.7, C46H3.2, C47A4.5, C47C12.2, C47E12.10, C47E12.12, C47E12.13, C47E12.14, C47E8.11, C47E8.4, C48B4.10, C48B4.11, C48B4.3, C48B4.6,
C48B4.8, C48B6.10, C48B6.4, C48D1.1, C48D5.3, C48E7.7, C49A1.1, C49C3.10, C49C3.8, C49C3.9, C49C8.2, C49C8.6, C49D10.7, C49F5.3, C49F8.1, C49G7.10, C49G7.6, C49H3.3, C49H3.4, C50A2.7, C50B6.7, C50B8.4, C50B8.6, C50D2.1, C50D2.6,
C50E10.1, C50E10.2, C50E3.15, C50E3.6, C50E3.9, C50F2.1, C50F2.4, C50F4.10, C50F4.6, C50F4.8, C50F4.9, C50F7.3, C50F7.9, C50H2.13, C50H2.4, C50H2.7, C51E3.6, C51E3.9, C52A10.3, C52A11.3, C52A11.5, C52B11.5, C52D10.1, C52G5.2, C52G5.3,
C53A5.13, C53A5.16, C53A5.9, C53B4.2, C53C11.1, C53C11.2, C53D6.6, C53D6.7, C53H9.2, C54A12.3, C54C6.11, C54C8.12, C54C8.3, C54C8.4, C54D10.13, C54D10.4, C54D10.5, C54D2.6, C54E10.10, C54F6.12, C54F6.15, C54F6.17, C54F6.18, C54F6.3, C54F6.6,
C54G4.9, C54G6.2, C54G7.1, C54H2.4, C55A1.4, C55A1.6, C55A1.7, C55A1.9, C55A6.1, C55A6.11, C55A6.12, C55A6.7, C55B6.4, C55C3.1, C55C3.3, C55H1.1, C56A3.4, C56A3.5, C56C10.7, C56E10.3, C56E6.4, C56E6.7, C56G2.5, C56G2.9, C56G3.2,
caap-1, cacn-1, cah-1, cah-4, cah-5, cal-1, cal-5, calu-1, calu-2, capg-2, cars-1, cas-1, casc-3, cash-1, cat-1, cat-2, catp-4, catp-5, catp-6, catp-7, catp-8, cav-1, cav-2, cbl-1, cblc-1,
cbn-1, cbp-3, cbpl-1, cca-1, ccb-1, ccb-2, ccch-1, ccch-2, ccch-3, ccd-5, ccdc-149, ccdc-55, ccf-1, ccnk-1, ccpp-6, cct-8, CD4.1, CD4.5, CD4.8, cdap-2, cdc-25.3, cdc-37, cdc-42, cdc-48.2, cdc-6,
cdc-7, cdc-73, cdd-1, cdd-2, cdf-2, cdgs-1, cdh-12, cdh-7, cdh-8, cdh-9, cdk-1, cdk-11.1, cdka-1, cdo-1, cdr-2, cdr-3, cdt-1, cebp-2, cec-1, cec-10, cec-4, cec-5, ced-1, ced-12, ced-13,
ced-3, ced-8, ceeh-2, ceh-100, ceh-16, ceh-17, ceh-19, ceh-2, ceh-20, ceh-22, ceh-23, ceh-27, ceh-32, ceh-33, ceh-41, ceh-51, ceh-53, ceh-54, ceh-58, ceh-60, ceh-63, ceh-79, ceh-86, ceh-88, ceh-93,
cep-1, cest-1.1, cest-12, cest-17, cest-19, cest-2.1, cest-24, cest-25, cest-27, cest-29, cest-33, cest-34, cest-35.2, cest-5.1, cest-6, cex-1, cex-2, cey-3, cfap-20, cfi-1, cfim-2, cft-1, cfz-2, cgef-1, cgh-1,
cgt-1, cgt-2, chaf-1, chca-1, che-11, che-13, che-2, che-3, chil-12, chil-13, chil-17, chil-18, chil-21, chil-23, chil-25, chil-28, chil-5, chil-7, chil-8, chk-1, cho-1, chpf-1, chs-1, chs-2, chst-1,
chtb-1, chtb-3, chtl-1, chts-1, cic-1, cid-1, cids-1, cids-2, cif-1, cip-2A, cisd-3.1, cka-2, ckb-2, ckb-4, ckc-1, ckr-1, clc-11, clc-18, clc-21, clc-25, clc-27, clc-28, clc-31, clc-7, clc-9,
cld-9, cle-1, clec-1, clec-10, clec-100, clec-102, clec-103, clec-105, clec-109, clec-110, clec-111, clec-115, clec-118, clec-125, clec-127, clec-130, clec-131, clec-132, clec-133, clec-134, clec-135, clec-136, clec-143, clec-144, clec-145,
clec-147, clec-148, clec-150, clec-158, clec-159, clec-160, clec-161, clec-162, clec-163, clec-175, clec-179, clec-18, clec-180, clec-182, clec-185, clec-189, clec-19, clec-193, clec-195, clec-197, clec-198, clec-199, clec-205, clec-207, clec-208,
clec-212, clec-213, clec-214, clec-216, clec-219, clec-22, clec-221, clec-222, clec-223, clec-224, clec-225, clec-226, clec-228, clec-233, clec-234, clec-239, clec-241, clec-242, clec-245, clec-248, clec-249, clec-253, clec-257, clec-258, clec-26,
clec-262, clec-263, clec-264, clec-266, clec-28, clec-31, clec-33, clec-35, clec-4, clec-40, clec-44, clec-49, clec-54, clec-59, clec-6, clec-60, clec-61, clec-66, clec-68, clec-72, clec-86, clec-91, clec-92, clec-93, clec-96,
clec-97, clh-6, clhm-1, clic-1, clik-1, clik-3, cln-3.1, clp-10, clp-2, clp-4, clp-8, clp-9, clsp-1, clu-1, cmk-1, cmt-1, cnc-1, cnc-10, cnc-2, cnc-4, cnc-7, cnc-9, cnd-1, cng-1, cni-1,
cnnm-1, cnnm-4, cnnm-5, cnp-3, cnt-1, cnt-2, cnx-1, coa-4, cof-2, cog-1, cogc-1, cogc-2, cogc-5, coh-1, coh-3, col-106, col-109, col-110, col-111, col-113, col-115, col-116, col-119, col-12, col-120,
col-121, col-125, col-126, col-127, col-13, col-130, col-133, col-14, col-142, col-144, col-145, col-146, col-147, col-149, col-150, col-151, col-153, col-154, col-156, col-157, col-158, col-161, col-162, col-164, col-167,
col-17, col-170, col-171, col-173, col-174, col-176, col-178, col-179, col-181, col-183, col-184, col-185, col-187, col-19, col-20, col-33, col-37, col-39, col-41, col-49, col-50, col-52, col-55, col-60, col-7,
col-73, col-78, col-79, col-8, col-84, col-85, col-87, col-91, col-92, col-98, comp-1, cope-1, copg-1, coq-1, coq-3, cosa-1, cox-14, cox-15, cox-19, cox-4, cox-6B, cpb-1, cpb-2, cpb-3, cpd-2,
cpg-18, cpg-22, cpg-23, cpg-8, cpi-1, cpi-2, cpin-1, cpn-1, cpn-4, cpna-3, cpna-5, cpr-3, cps-6, cpsf-2, cpsf-4, cpt-5, cpz-2, cra-1, cri-1, cri-3, crim-1, crmb-1, crml-1, crn-1, crn-2,
crn-6, cror-1, cror-2, crp-1, csa-1, csk-1, csn-2, csn-6, csp-3, csq-1, csr-1, cst-1, cst-2, ctf-18, ctf-4, ctf-8, ctl-1, ctl-2, ctps-1, cts-1, ctsa-3.2, ctsa-4.1, cubn-1, cul-4, cul-5,
cul-6, cup-16, cut-2, cut-5, cutc-1, cuti-1, cutl-10, cutl-12, cutl-13, cutl-17, cutl-24, cutl-5, cutl-7, cwf-19L1, cwf-19L2, cwp-4, cyb-1, cyc-1, cyc-2.2, cye-1, cyk-3, cyk-7, cylc-2, cyn-1, cyn-3,
cyn-5, cyn-6, cyn-9, cyp-13A1, cyp-13A2, cyp-13A6, cyp-13A8, cyp-14A2, cyp-14A3, cyp-23A1, cyp-25A3, cyp-25A4, cyp-25A5, cyp-29A3, cyp-29A4, cyp-31A2, cyp-32A1, cyp-32B1, cyp-33C1, cyp-33C12, cyp-33C2, cyp-33C4, cyp-33C9, cyp-33D1, cyp-33E2,
cyp-34A5, cyp-34A6, cyp-34A7, cyp-35A2, cyp-35A5, cyp-35B2, cyp-35C1, cyp-35D1, cyp-36A1, cyp-44A1, cysl-1, cysl-2, cyts-1, D1005.2, D1005.5, D1007.15, D1007.4, D1007.8, D1014.2, D1022.3, D1022.5, D1022.9, D1025.11, D1037.1, D1044.4,
D1044.7, D1046.2, D1046.4, D1053.3, D1053.4, D1054.18, D1054.19, D1054.5, D1065.3, D1079.1, D1086.1, D1086.10, D1086.18, D1086.2, D1086.3, D1086.5, D1086.6, D1086.7, D1086.8, D2007.3, D2021.4, D2023.1, D2023.3, D2023.6, D2024.10,
D2024.4, D2024.5, D2030.11, D2092.10, D2096.12, D2096.13, D2096.6, dab-1, dac-1, dad-1, daf-10, daf-11, daf-12, daf-14, daf-31, daf-41, daf-5, daf-6, daf-7, daf-9, damt-1, dao-5, dars-2, dbd-18, dbd-3,
dbd-5, dbd-6, dbd-9, dbl-1, dbn-1, dbr-1, dcaf-13, dcap-1, dcar-1, dcr-1, dct-11, dct-12, dct-13, dct-15, dct-17, dct-18, dct-19, dct-7, dct-8, ddb-1, ddi-1, ddl-2, ddn-2, ddn-3, ddo-3,
ddx-46, deb-1, decr-1.1, decr-1.3, deg-3, del-2, del-3, del-8, delm-1, dep-1, depd-5, deps-1, dgat-2, dgk-3, dgn-1, DH11.5, dhc-1, dhc-3, dhc-4, dhcr-24, dhhc-14, dhhc-3, dhhc-4, dhhc-6, dhp-1,
dhrs-4, dhs-1, dhs-13, dhs-15, dhs-17, dhs-18, dhs-19, dhs-2, dhs-20, dhs-23, dhs-26, dhs-27, dhs-28, dhs-30, dhs-4, dhs-6, die-1, dif-1, dim-1, din-1, disl-2, dlc-1, dld-1, dlg-1, dlk-1,
dmd-10, dmd-3, dmsr-1, dmsr-12, dmsr-16, dmsr-4, dmsr-7, dnbp-1, dnc-4, dnj-12, dnj-13, dnj-14, dnj-26, dnj-29, dnj-3, dnj-7, dock-11, dog-1, dop-1, dop-2, dop-3, dop-4, dos-3, dot-1.3, dot-1.4,
dpf-1, dpf-5, dpff-1, dph-1, dpl-1, dpm-3, dpr-1, dpy-1, dpy-10, dpy-13, dpy-18, dpy-26, dpy-31, dpy-4, dpy-5, dpy-7, dpy-8, dpyd-1, drd-1, drd-10, dre-1, drh-1, drl-1, drn-1, droe-4,
droe-8, dsbn-1, dsc-4, dsh-1, dsh-2, dsl-1, dsl-2, dsl-4, dsl-6, dss-1, duo-1, duo-3, dur-1, dus-2, duxl-1, dvc-1, DY3.8, dyc-1, dyf-1, dyf-4, dyf-6, dyla-1, dylt-2, dylt-3, E01A2.8,
E01G4.5, E01G6.2, E02A10.3, E02C12.10, E02C12.11, E02C12.12, E02H1.1, E02H1.5, E02H4.7, E02H9.4, E03H12.4, E03H12.5, E03H12.7, E03H12.9, E03H4.8, E04A4.3, E04D5.4, E04F6.10, E04F6.12, E04F6.15, E04F6.8, E04F6.9, eak-3, eak-4, eak-6,
eat-17, eat-2, eat-3, eat-5, ebp-2, ech-1.1, ech-1.2, ech-2, ech-8, ecps-2, ect-2, edc-3, edc-4, edg-1, EEED8.12, EEED8.15, eef-1A.1, eef-1G, eel-1, eelo-1, efa-6, efhd-1, efk-1, efl-2, efl-3,
efn-2, efn-3, efr-3, EGAP1.1, EGAP2.1, EGAP9.3, EGAP9.4, egc-3, egg-4, egg-5, egg-6, egl-13, egl-17, egl-2, egl-20, egl-27, egl-3, egl-30, egl-43, egl-44, egl-47, egl-5, egl-9, egli-1, ego-1,
egrh-1, ehn-3, eif-1, eif-2beta, eif-2Bgamma, eif-2D, eif-3.C, eif-3.D, eif-3.F, eif-3.I, eipr-1, ekl-5, ekl-6, ekl-7, elac-2, elf-1, elli-1, elo-5, elo-6, elo-8, elof-1, elp-1, elpc-1, elpc-3, elt-1,
elt-2, elt-3, elt-4, emb-1, emb-27, emb-30, emb-5, emb-9, emc-2, emc-3, emc-5, emc-6, emre-1, end-3, enee-1, eng-1, enpl-1, enri-1, enri-2, ent-1, ent-5, ent-6, ent-7, enu-3.6, epg-3,
epg-5, epg-8, epi-1, epic-1, epn-1, eppl-1, ept-1, era-1, erd-2.1, erd-2.2, erfa-1, erg-28, ergi-1, ergi-2, ergo-1, eri-12, eri-5, eri-9, erl-1, ero-1, erp-44.1, erp-44.3, esyt-2, etc-1, ethe-1,
evl-18, evl-20, exc-14, exc-15, exh-1, exl-1, exo-3, exos-4.1, exos-4.2, exos-7, exos-9, exp-2, eya-1, E_BE45912.2, F01D5.1, F01D5.2, F01D5.7, F01F1.11, F01F1.14, F01F1.15, F01F1.2, F01G10.10, F01G10.6, F01G4.6, F02A9.7,
F02C9.2, F02D8.1, F02D8.9, F02E11.4, F02E9.5, F02E9.7, F02H6.6, F02H6.7, F02H6.71, F07A11.4, F07A11.5, F07A5.4, F07B7.1, F07B7.14, F07B7.2, F07B7.8, F07C3.3, F07C4.11, F07C4.6, F07C6.3, F07C6.6, F07D3.3, F07E5.4, F07F6.1, F07F6.7,
F07G11.1, F07G6.3, F07H5.10, F07H5.13, F08A7.1, F08A8.8, F08B12.4, F08B6.1, F08D12.4, F08F3.8, F08F8.10, F08F8.9, F08G12.1, F08G12.11, F08G12.3, F08G12.5, F08G2.5, F08G2.7, F08G5.3, F09A5.3, F09B12.3, F09B12.5, F09B9.4, F09C12.8, F09C6.10,
F09C6.11, F09C6.15, F09C6.3, F09C8.1, F09C8.2, F09D12.2, F09E10.6, F09E10.7, F09E5.11, F09E5.7, F09F9.1, F09F9.3, F09F9.5, F09G2.1, F09G2.2, F10A3.11, F10A3.17, F10C1.8, F10C1.9, F10C2.5, F10D11.2, F10D11.4, F10D11.6, F10D2.10, F10D7.3,
F10D7.4, F10E7.1, F10E7.2, F10E7.6, F10E7.9, F10E9.10, F10E9.12, F10E9.2, F10G2.1, F10G2.2, F10G2.4, F10G7.10, F10G7.9, F10G8.2, F11A5.15, F11A5.16, F11A5.17, F11A5.5, F11A5.6, F11A5.9, F11C1.4, F11C1.9, F11C7.2, F11D11.21, F11D5.5,
F11D5.6, F11D5.7, F11E6.11, F11E6.8, F11E6.9, F11F1.1, F11F1.8, F11G11.13, F11G11.14, F11G11.5, F12A10.1, F12A10.6, F12A10.8, F12A10.9, F12D9.2, F12E12.3, F12F6.8, F13A2.2, F13A2.5, F13A7.11, F13A7.7, F13B12.1, F13B12.4, F13B12.6, F13B12.7,
F13B6.3, F13B9.2, F13C5.3, F13C5.5, F13D11.4, F13D12.10, F13E9.13, F13G3.12, F13G3.6, F13G3.7, F13H10.9, F13H6.4, F13H6.5, F13H8.11, F13H8.12, F13H8.3, F13H8.8, F14B8.6, F14D2.14, F14D2.7, F14D7.1, F14D7.12, F14D7.3, F14D7.6, F14D7.9,
F14E5.8, F14F3.4, F14F7.4, F14F7.5, F14F8.14, F14F8.9, F14F9.3, F14F9.5, F14F9.6, F14H12.2, F14H3.12, F14H3.15, F14H3.3, F14H3.4, F14H3.5, F14H3.9, F15A4.2, F15D4.4, F15D4.6, F15E6.4, F15E6.5, F15G9.1, F15G9.5, F15G9.6, F15H10.10,
F15H9.1, F16A11.1, F16B12.1, F16B12.4, F16B4.3, F16B4.7, F16C3.2, F16C3.3, F16G10.2, F16G10.8, F16H6.10, F16H6.5, F16H6.6, F16H6.7, F16H6.8, F17A9.4, F17A9.5, F17B5.1, F17B5.4, F17B5.6, F17C11.6, F17C8.7, F17E9.15, F17E9.16, F17E9.2,
F17E9.4, F18A1.1, F18A1.7, F18A11.2, F18C5.10, F18C5.5, F18E3.10, F18E3.12, F18E9.3, F18E9.4, F18E9.7, F18G5.1, F19B10.10, F19B10.5, F19B2.5, F19B2.6, F19B6.1, F19B6.3, F19C6.3, F19C6.4, F19C7.5, F19G12.1, F19G12.3, F19H6.6, F20A1.8,
F20B10.3, F20B6.1, F20B6.5, F20B6.7, F20D1.3, F20D6.1, F20D6.10, F20D6.12, F20D6.2, F20D6.6, F20G2.1, F20G2.3, F20G2.6, F20G4.2, F20H11.1, F21A3.2, F21A3.4, F21A9.2, F21C10.1, F21C10.11, F21C10.13, F21C10.4, F21C10.5, F21C10.9, F21C3.7,
F21D5.3, F21D5.5, F21D5.6, F21D5.9, F21D9.11, F21D9.2, F21D9.4, F21E9.2, F21F3.7, F21G4.3, F21G4.5, F21H12.3, F21H7.12, F21H7.2, F21H7.3, F22B7.9, F22B8.3, F22B8.7, F22D3.4, F22E12.1, F22E12.3, F22E5.12, F22E5.17, F22E5.2, F22E5.7,
F22F1.3, F22F4.5, F22F7.2, F22G12.3, F22G12.4, F22G12.8, F22H10.4, F22H10.5, F22H10.6, F23A7.1, F23B12.1, F23C8.1, F23C8.11, F23C8.12, F23C8.3, F23D12.11, F23D12.2, F23D12.3, F23D12.4, F23F1.10, F23F1.2, F23F1.5, F23G4.1, F25B5.3, F25B5.5,
F25B5.6, F25D1.8, F25E2.2, F25E2.3, F25E5.1, F25H5.2, F25H5.7, F26A1.4, F26A1.7, F26A1.9, F26A10.2, F26A3.5, F26A3.7, F26B1.8, F26C11.1, F26C11.3, F26C11.4, F26D10.13, F26D11.1, F26D11.13, F26D2.16, F26F12.2, F26F12.3, F26F12.5, F26F12.8,
F26F2.1, F26F2.10, F26F2.11, F26F2.2, F26F2.3, F26F2.4, F26F2.5, F26F2.7, F26F2.9, F26G1.1, F26G1.3, F27C1.1, F27C1.13, F27C1.4, F27C8.2, F27D4.7, F27D4.8, F27D9.12, F27D9.4, F27D9.7, F27E5.7, F28A10.1, F28A10.2, F28A10.7, F28A10.8,
F28B1.2, F28B1.3, F28B1.5, F28B1.9, F28B12.1, F28B3.1, F28B3.10, F28B3.6, F28B4.4, F28C1.1, F28C10.3, F28C6.10, F28C6.5, F28D9.4, F28E10.1, F28E10.5, F28F5.4, F28F5.6, F28F8.7, F28F9.3, F28G4.4, F28H6.6, F28H6.8, F28H7.3, F29A7.3,
F29B9.1, F29B9.5, F29C4.4, F29D10.1, F29F11.20, F29G6.1, F29G9.1, F30A10.15, F30A10.2, F30A10.9, F30F8.9, F31A3.3, F31A3.5, F31A9.2, F31B12.4, F31B9.4, F31C3.6, F31D4.2, F31E9.3, F31F6.1, F31F6.2, F31F6.3, F32B4.5, F32B5.1, F32B5.7,
F32D8.12, F32D8.3, F32D8.4, F32D8.8, F32G8.2, F32G8.3, F32H2.11, F32H5.4, F33A8.4, F33C8.4, F33D11.1, F33D11.2, F33D11.6, F33D11.7, F33D4.6, F33E11.3, F33E2.10, F33E2.4, F33E2.6, F33E2.7, F33G12.3, F33G12.6, F33H2.2, F33H2.6, F34D10.4,
F34D10.8, F34D10.9, F34D6.1, F35A5.1, F35A5.2, F35C11.4, F35C11.6, F35C11.7, F35D11.3, F35D2.2, F35D2.3, F35D2.6, F35E12.2, F35E12.6, F35E2.2, F35E8.6, F35E8.7, F35E8.9, F35F10.1, F35F10.10, F35F10.13, F35F10.14, F35F10.5, F35F11.2, F35G12.12,
F35G2.1, F35G2.3, F35G2.5, F35H12.7, F35H8.1, F35H8.4, F36A2.11, F36A2.14, F36A4.11, F36A4.4, F36D1.10, F36D1.12, F36D1.5, F36D1.9, F36D3.1, F36D3.5, F36D4.7, F36F12.4, F36F12.7, F36F2.2, F36F2.7, F36F2.8, F36G3.2, F36G9.7, F36H1.11,
F36H12.17, F36H12.5, F36H2.6, F36H5.10, F36H5.13, F36H9.5, F36H9.7, F37A4.6, F37A8.2, F37A8.5, F37B12.1, F37B4.10, F37C12.10, F37C12.18, F37F2.2, F37H8.7, F38A1.15, F38A1.8, F38A5.6, F38A5.8, F38A6.5, F38B2.2, F38B2.3, F38B6.4, F38B7.2,
F38C2.1, F38C2.7, F38E1.10, F38E1.11, F38E1.3, F38E1.6, F38E11.6, F38E11.9, F38H4.16, F39D8.3, F39E9.1, F39E9.6, F39F10.2, F39F10.3, F40A3.6, F40A3.7, F40C5.2, F40E10.5, F40E12.1, F40E12.2, F40E3.3, F40F11.3, F40F4.7, F40F8.1, F40F8.11,
F40F8.4, F40F9.3, F40G12.2, F40G12.4, F40G12.5, F40G12.6, F40G12.9, F40G9.12, F40G9.14, F40G9.15, F40G9.18, F40G9.6, F40G9.7, F40G9.8, F40G9.9, F40H3.3, F40H6.2, F41B4.3, F41C3.1, F41C3.11, F41C3.6, F41C3.8, F41C6.4, F41D3.9, F41D9.2,
F41E6.1, F41E6.7, F41E6.8, F41F3.1, F41G3.10, F41G3.19, F41G3.21, F41G3.3, F41G3.5, F41G3.6, F41G4.4, F41G4.5, F41G4.8, F41H10.4, F41H10.9, F41H8.1, F41H8.2, F42A10.5, F42A10.9, F42A6.2, F42A6.5, F42A8.1, F42A9.9, F42C5.3, F42C5.4,
F42C5.6, F42C5.9, F42F12.4, F42G10.1, F42G4.6, F42G8.8, F42H11.1, F43B10.1, F43C1.7, F43C11.11, F43C11.2, F43C9.2, F43D2.3, F43D2.6, F43E12.1, F43E2.1, F43E2.6, F43G6.10, F43G6.16, F43G6.4, F43G6.8, F43G9.8, F44A2.5, F44A6.4, F44B9.10,
F44B9.8, F44D12.10, F44D12.19, F44E2.3, F44E2.4, F44E2.9, F44E5.1, F44E5.4, F44E5.5, F44E7.12, F44E7.3, F44E7.5, F44E7.7, F44E7.9, F44F1.4, F44F1.6, F44F4.9, F44G3.7, F44G4.1, F44G4.6, F45C12.9, F45D11.1, F45D3.1, F45D3.4, F45E10.2,
F45E12.5, F45E4.18, F45E6.1, F45F2.9, F45G2.9, F46A8.4, F46A8.5, F46A8.8, F46A9.1, F46B3.15, F46B3.23, F46B3.7, F46B6.4, F46B6.5, F46B6.6, F46C3.2, F46C3.6, F46C3.7, F46C5.1, F46C5.10, F46C5.2, F46C5.9, F46C8.1, F46C8.3, F46C8.8,
F46E10.18, F46E10.2, F46E10.3, F46F2.4, F46F3.3, F46F5.1, F46F5.10, F46F5.16, F46G10.2, F46G10.4, F46G11.2, F46G11.6, F46H5.3, F46H5.4, F46H5.5, F46H6.5, F47B10.3, F47B10.9, F47B3.1, F47B3.5, F47B7.2, F47B8.13, F47B8.14, F47B8.3, F47B8.4
